Rolandic epilepsy-paroxysmal exercise-induced dystonia-writer's cramp syndrome
Homo sapiens, Alliance of Genome Resources disease annotations

An infancy electroclinical syndrome characterized by onset of focal seizures in infancy and exercise-induced dystonia in childhood that has material basis in homozygous or compound heterozygous mutation in the TBC1D24 gene on chromosome 16p13.3.

Identifier: DOID:0111645
Synonyms: EPRPDC; RE-PED-WC; Rolandic epilepsy, with paroxysmal exercise-induced dystonia and writer's cramp; Rolandic-type focal motor epilepsy and exercise-induced dystonia
Parent terms: is a infancy electroclinical syndrome; is a autosomal recessive disease; is a benign epilepsy with centrotemporal spikes; is a dystonia
Evidence codes: IAGP association of genotype and phenotype; IEA electronic annotation

Associated genes (1):
- TBC1D24 (TBC1 domain family member 24): implicated, IAGP | implicated via orthology, IEA based on sky (Dme)
